sensory system cancer
Homo sapiens, Harmonizome dataset DISEASES Text-mining Gene-Disease Association Evidence Scores

A nervous system cancer that is located_in the sensory system. (Human Disease Ontology, DOID_0060116)

Set type: disease
Association: gene-disease associations from automated text-mining of biomedical literature
Measurement: association by text-mining

Genes (734):
RB1 CDK4 CDK2 CCND1 TP53 CDKN2A CDKN1A CDK6 E2F4 RBL2 CDKN1B E2F3 ESD E2F1 CCND3 MDM2 CDK1 TICAM2 PCNA CCND2 E2F5 RBBP4 AKT1 MYBL2 CDC25A
TGFB1 ID2 HRAS HDAC1 FOS AK6 RCC1 SKP2 CASP3 JUN MYC MYOD1 PARP1 CCNB1 BAX BDP1 H3-3A H3-3B H3-7 CDK7 HDAC9 ENO2 SMARCA4 CDK9 PTPA
KDM5A CDKN2C ESCO2 E2F6 CCNE1 CDKN2D CIB1 PSMD10 SAG ESR1 SMARCA2 ARID4A MYCN CCNA2 DHFR GTF2B PTEN CDKN1C CHKA EGFR KIF14 PPP1CA LGALS4 MYOG MCM7
HBP1 VSX2 RBP3 CHEK1 E2F7 CDC6 EP400 RFC5 BIRC5 AHR CDK5 DEK RFC3 GLB1 TRRAP CCNE2 ATM RFC4 TEN1 RBAK MDM4 MTOR SUV39H1 DNMT1 ZHX2
H4C6 H4C5 H4C2 H4C4 H4C3 GABPB1 H4C12 H4C11 H4C8 H4C1 H4C15 H4C9 H4C14 RPS6KB1 H4C16 H4C13 ERBB2 MAPK3 BCL2L1 RBL1 KRAS LIN9 E2F8 SMYD2 TRIP11
CCNH SRC PPARG RFC1 YY1 CRYAA LIN54 AR GSTA3 DDX1 KIF13A GSTA2 GSTA4 RBBP9 RPL34 GSTA1 RBBP6 SPHAR CDH1 GSK3B CDKN2B MKI67 BRCA1 DGKZ TBP
IGF1 LIN52 TCF3 NRAS PRDM2 UHRF1 FGF2 XPO1 NGF TERT LMNA PHB1 SP1 CDC25C CRX GADD45A PIK3R3 SYP CCNDBP1 ID1 MORF4 RFC2 BRCA2 NCAPD3 USP4
CCNT2 MCM2 CDH11 KAT2B SAP30 CASP8 ERBB3 TFDP1 THOC1 H2AX BCL2 MRFAP1 PRKN GRWD1 WT1 HSPA8 CDT1 TNS1 TAF8 SNW1 KDM6A DNTT DNMT3B EIF4EBP1 ZNF266
SMARCB1 CR1 PPP2CA TYMS FGF1 MYB ECT2 STAT3 AURKB ANXA5 CD34 CSN1S1 PAX6 BANF1 NDN INSM1 ANP32A SMARCA1 SMYD1 RHO CCNC CSNK2A1 CREBBP HSP90AA1 OR2AG1
HDAC2 EPCAM CUL7 RBBP8 UBTF SERPINB2 MYF5 CASP9 PPM1D ATF7 IL6 IL3 UBR4 LIN37 ODC1 BMI1 XIAP MECOM APAF1 CREB1 ACTB DDX47 RB1CC1 ABCG2 RECQL4
NUFIP1 HDAC3 CTCF MYCL PRB1 PIERCE1 KLHL26 SMYD5 FBXL16 TGFB2 HIF1A MED4 MYH10 EFNA5 MEN1 TRIM24 NOTCH1 BBOX1 SYK CCNG1 PTGS2 NF1 FASN PPP5C CUL1
SIN3B PGR E4F1 FBXW8 PPP1R26 PPP2CB NRL PPP6C MIB1 ZNF226 UBE3A BCL2L11 ACTG1 LIMD1 PLK1 KPNA7 SERTAD1 EZH2 TFDP2 PPP1CB BCOR VEGFA PPP3CC CEP350 PPP3CB
CEBPD FNBP1 GFAP PPP1CC RUNX2 PCDHA2 C17orf75 MCM6 PPP3CA PPEF1 INS ZNF354A SMYD3 CEBPB PRMT5 MAPK9 CUL2 ZNF222 IL2 STAT1 CDC20 CALM3 CALM2 CDCA4 CALM1
CD44 PTER VDR MAPK14 KIF20A RNF175 MMP2 ZER1 RAC3 APC NUCLEOLIN ZBTB5 IGFBP7 RAC1 PDE6G FKBP1A SMAD2 MAP2 B3GAT1 FASLG SKP1 IFNA1 ORC2 RHAG RASSF1
MIR17 HELLS MAPK8 NGFR GTF2I ANAPC2 CASP7 MCM3 IGF1R MYEF2 PCDH8 MMP9 ABCF3 RLBP1 CDC37 DISP2 RPS6 RET HMGA1 TEP1 SNAPC1 ITGAM MLANA TOP1 SMARCC1
TFDP3 RACGAP1 CDC45 CTCFL LRIG2 VPS39 CDKN2AIP FHDC1 CENPF KDM5B PPP4C RACK1 PLXNB2 MNX1 IRS1 SIRT1 CDH13 FRK TIAM1 MITF YIPF1 DISP3 NCAM1 PDGFB LTF
TP53RK MRTFA CD99 COX5A FOXM1 PRC1 RBPJ ID3 DYRK1A SLC4A1AP FNBP4 EVPL DRAM1 JUND ANK1 PCGF2 NFX1 KATNA1 KRTAP1-3 KRTAP1-1 MYBL1 PPP1R1C SMPD3 GMNN NUMA1
AIFM1 EGR1 GRAP2 CSF1R CSN2 RARB SMAD7 SSBP3 GADD45G CDKN3 CDH2 ELK1 BMP2 H3C15 H3C14 H3C13 FGF7 IGF2 SPI1 RPA2 BCL3 E2F2 GDI2 FN1 SMC1B
MET ATF2 IVL GTF2F1 UCP1 ELF1 FHIT FOXK1 PTCH1 ANP32D KLF10 BAP1 CIITA NANOG DIAPH1 RNF123 IL10 RPL39 TP73 BRWD1 C19orf48P CNST CDX1 FOXP2 FRS2
LMO2 RNF40 GNAQ RXRA H2BC26 MAX DLG2 H2BC18 CDC27 TOB1 CAST C1QBP H2BC1 H2BC9 H2BC5 DNAH8 BHLHE23 ZFPM1 GTF3C1 RPL39L CDC25B FGFR3 ZNF501 ZNF569 ZNF763
ZNF629 CHGA CGRRF1 ABCE1 TNF CCNT1 SMAD3 TRIM15 FBXW7 VHL H2BC4 H2BC7 PAX2 DNAJB1 COPS5 TRIM10 ESR2 BAZ1A RBP1 REXO4 DCAF7 CDK18 MAP4 PURB TSC22D3
ZNF44 GRID2IP PIK3CA NIM1K ANP32CP APRT FGF3 THRB TGFBR2 BTAF1 IGFBP3 RCN2 IGF2R CAT RCBTB2 PPP1R9B STC1 SLC5A6 BCL6B CD40LG ACACB EMD STAG3 THY1 KDM6B
DUSP26 NPM1 ABCF1 DICER1 IKBKG ABCC4 BRD2 THAP1 ABCC1 OIP5 CD82 CCNA1 CARD17P HDAC7 PSMD14 CRHR1 RPL11 MIER1 DNMT3A HSPA4 ARID4B MPRIP CDK8 TRIM26 FOXK2
BCL6 KAT5 PCGF1 NCOR1 USP39 NF2 NUP153 SNIP1 TFAP2B SMAD4 CFAP20 DISP1 HMGA2 ID4 OSM OGFR CDC42 ZBTB7A HLA-G SRGAP1 PIDD1 TYR CRTC1 MAML2 RECK
RGMB CADM1 ACOT7 HPD THBS2 CP ZNF135 GREM2 CNTFR CEACAM1 IFNA2 PTPRK ERAS IFITM2 CSPG4 AGO2 KIT SPARC PPY S100A1 CD22 IGHV4-34 GPR15 MAGEA4 TARDBP
LYZ MAGEC1 THBS1 FOLR2 ACP3 PRAME CXCR5 SMUG1 MAGEA1 GCG PDPN DPYSL5 S100A6 FOLR1 PLAU PIK3CG IGHV3-9 DRD2 BCL10 PIGG PER2 PYY CD7 MMUT ECHS1
RASSF8 CD68 PER1 CD4 MAGEA3 LYVE1 CXCL13 IRF4 IGH CD1C STK11 GNA11 CCR1 MMP3 AZU1 FSCN1 PDYN CCK PAX5 CD163 MIF NTS CD5 TRAC TP63
S100B AURKA KPNA2 GRP BHLHE40 TOPBP1 OTX2 CD19 ABCB1 ASS1 ATAD3A NPY S100A9 CXCR4 MRAP CD69 PDGFRA MPO TLR9 TFF2 PVALB MLX OPRL1 HLA-C ASPN
NDP CTSD TFF1 POMC BPIFA1 PIM2 TFF3 PER3 CXCL12 MMD CD2 NDUFS3 LCK ABCC2 SOD2 PRL SCN10A ARHGAP32 F8 KRT18 MSH2 XPA MAOA FGD1 MLH1
ITGA4 SRY NME4 NME3 MUC5B TSC2 FGFR2 CALCA IFNB1
